GO term: galactose 3-O-sulfotransferase activity
Species: Sus scrofa
Database: Gene Ontology annotations
Description: Catalysis of the reaction: N-acetyllactosamine + 3'-phosphoadenosine 5'-phosphosulfate = 3-sulfo-N-acetyllactosamine + adenosine 3',5'-bisphosphate. N-acetyllactosamine residues are found in a number of different carbohydrate types. N-acetyllactosamine can also be written as Gal-beta-(1,4)-GlcNAc.
Identifier: GO:0050694
Synonyms: Gal-3-O-sulfotransferase activity; galactose 3-O-sulphotransferase activity
Parent terms: is a sulfotransferase activity
Child terms with annotated genes: galactosylceramide sulfotransferase activity (4)
Aspect: molecular function
Evidence codes: IBA biological aspect of ancestor; IDA direct assay; IEA electronic annotation

Genes annotated directly (4):
- GAL3ST1 (galactose-3-O-sulfotransferase 1): enables, IEA
- GAL3ST2 (galactose-3-O-sulfotransferase 2): enables, IDA PMID:15926885; IBA; IEA
- GAL3ST3 (galactose-3-O-sulfotransferase 3): enables, IBA; IEA
- GAL3ST4 (galactose-3-O-sulfotransferase 4): enables, IBA; IEA
